CEP112 (Homo sapiens): relations recorded in curated interaction databases

CEP112 interacts with API5 (IntAct/BioGRID) [PMID 30021884]; ATF1 (BioGRID) [PMID 25192599]; BMI1 (IntAct/BioGRID) [PMID 34316702]; CDK5RAP2 (BioGRID) [PMID 34079125]; CEP135 (BioGRID) [PMID 34079125]; DPF2 (BioGRID) [PMID 28533407]; ERC1 (BioGRID) [PMID 33961781]; FBXO7 (BioGRID) [PMID 27503909]; FUS (BioGRID) [PMID 25192599]; LZTS2 (BioGRID) [PMID 29395067]; MAP1LC3B (BioGRID) [PMID 33545068]; NFKB1 (IntAct) [PMID 25609649]; PCM1 (BioGRID) [PMID 34079125]; PDS5A (BioGRID) [PMID 31010829]; PNMA2 (BioGRID) [PMID 33961781]; PRPS2 (BioGRID) [PMID 33961781]; RET (BioGRID) [PMID 34079125]; S100B (BioGRID) [PMID 33961781]; SFN (IntAct/BioGRID) [PMID 36931259]; SQSTM1 (BioGRID) [PMID 33545068]; USP7 (BioGRID) [PMID 25925205]; VIRMA (BioGRID) [PMID 29507755]; YWHAB (IntAct/BioGRID) [PMID 28514442, 33961781, 35271311, 36931259]; YWHAE (IntAct/BioGRID) [PMID 36931259]; YWHAG (IntAct/BioGRID) [PMID 28514442, 33961781, 35271311, 36931259].
CEP112 interacts with YWHAH (IntAct/BioGRID) [PMID 28514442, 33961781, 35271311, 36931259]; YWHAQ (IntAct/BioGRID) [PMID 28514442, 33961781, 36931259]; YWHAZ (IntAct/BioGRID) [PMID 28514442, 33961781, 36931259].